STK3 (serine/threonine kinase 3)
Homo sapiens, KEA3, PhosphoNetworks.rawKSI library

Content: substrates found on protein microarrays (PhosphoNetworks)

Substrates (57):
- ANKS1A (ankyrin repeat and sterile alpha motif domain containing 1A)
- ARAP1 (ArfGAP with RhoGAP domain, ankyrin repeat and PH domain 1)
- ATP2A2 (ATPase sarcoplasmic/endoplasmic reticulum Ca2+ transporting 2)
- BCL11A (BCL11 transcription factor A)
- CENPS (centromere protein S)
- CSRP3 (cysteine and glycine rich protein 3)
- CTTN (cortactin)
- DDX42 (DEAD-box helicase 42)
- DDX59 (DEAD-box helicase 59)
- EIF4ENIF1 (eukaryotic translation initiation factor 4E nuclear import factor 1)
- EXOSC7 (exosome component 7)
- FBP1 (fructose-bisphosphatase 1)
- HLCS (holocarboxylase synthetase)
- HSPA2 (heat shock protein family A (Hsp70) member 2)
- MGMT (O-6-methylguanine-DNA methyltransferase)
- MPP1 (MAGUK p55 scaffold protein 1)
- MRPL55 (mitochondrial ribosomal protein L55)
- MSRB3 (methionine sulfoxide reductase B3)
- MYRF (myelin regulatory factor)
- NAA16 (N-alpha-acetyltransferase 16, NatA auxiliary subunit)
- NAP1L1 (nucleosome assembly protein 1 like 1)
- NCS1 (neuronal calcium sensor 1)
- NDUFB4 (NADH:ubiquinone oxidoreductase subunit B4)
- NECAB1 (N-terminal EF-hand calcium binding protein 1)
- NEUROD1 (neuronal differentiation 1)
- NFATC4 (nuclear factor of activated T cells 4)
- NNT (nicotinamide nucleotide transhydrogenase)
- ORC4 (origin recognition complex subunit 4)
- PAGE4 (PAGE family member 4)
- PDLIM5 (PDZ and LIM domain 5)
- PHF21B (PHD finger protein 21B)
- PKM (pyruvate kinase M1/2)
- POLI (DNA polymerase iota)
- POU6F1 (POU class 6 homeobox 1)
- PRKAR1A (protein kinase cAMP-dependent type I regulatory subunit alpha)
- RPA1 (replication protein A1)
- RPA2 (replication protein A2)
- RUFY3 (RUN and FYVE domain containing 3)
- RUNX1T1 (RUNX1 partner transcriptional co-repressor 1)
- S100A11 (S100 calcium binding protein A11)
- SCP2 (sterol carrier protein 2)
- SMPX (small muscle protein X-linked)
- TBC1D10B (TBC1 domain family member 10B)
- TCEAL1 (transcription elongation factor A like 1)
- TEAD3 (TEA domain transcription factor 3)
- TIMM23 (translocase of inner mitochondrial membrane 23)
- TOX (thymocyte selection associated high mobility group box)
- UBE2N (ubiquitin conjugating enzyme E2 N)
- UBL4B (ubiquitin like 4B)
- VHL (von Hippel-Lindau tumor suppressor)
- WDR45B (WD repeat domain 45B)
- WT1-AS (WT1 antisense RNA)
- WWTR1 (WW domain containing transcription regulator 1)
- XRCC1 (X-ray repair cross complementing 1)
- ZBTB4 (zinc finger and BTB domain containing 4)
- ZMYM3 (zinc finger MYM-type containing 3)
- ZRANB2 (zinc finger RANBP2-type containing 2)
